Organism: Homo sapiens
Source: ChEA3, Enrichr query co-occurrence library
Content: the 300 genes that most often appear with the factor in gene lists submitted for enrichment analysis

Co-occurring genes (299):
PXDN, BHLHE40, NCOA3, AURKB, CD44, CDKN1A, MYOF, IRF1, TGFBI, DDR2, MSN, ANXA1, TRAF3, THBS1, TAGLN2, AHNAK, ETS1, ICAM1, FOSL2, RUNX1, ANXA2, EMP3, VIM, PLAUR, TNFAIP3,
EGR1, HOOK2, LAPTM5, KLF6, TGFB1, TOX4, ARHGDIB, MYH9, RAC2, EMP1, FOS, PLAU, TNFRSF1B, ZFP36, ITM2C, TIMP1, ITGA5, FXYD5, KLF4, LGALS1, TGFBR2, HMOX1, ITGB2, COL1A1, SERPINE1,
GBP2, JUNB, S100A11, NIBAN1, SLC38A1, ATF3, LGALS3, CYP1B1, FN1, AXL, CCL2, IFITM3, LYN, FLNA, GADD45B, JUN, BCL3, CNN2, TGM2, CXCR4, SERPINB8, CXCL10, MYC, ADGRE5, SMAD3,
CCND1, EPHA2, SOCS3, S100A6, CEBPB, CTSC, NDRG1, LRIG1, STAT1, TNFRSF1A, POLR1G, PPP1R18, ARPC1B, SDC4, SGK1, CAPG, TNFAIP2, IFIT3, EFNA2, LGALS3BP, IFITM1, IFIT2, DUSP12, WIPF1, LMNA,
DUSP5, ZFP36L2, B2M, ACTN1, CTSS, IER3, IL13RA1, SEC14L2, SMIM29, PKN1, CAV1, CD74, TUBB6, TNC, MT2A, RAB31, ADM, PARP14, PIEZO1, PRNP, MAFB, RASSF2, CTSB, CEBPD, DPYSL2,
SPARC, FLNB, IRF7, DUSP6, SLC16A3, STING1, MRTFA, TINAGL1, CDK6, NFKBIA, DLEC1, TIMP3, ELK3, S100A10, ABCA1, CAVIN1, BTG2, BIRC3, IRF8, GRN, GSN, S100A4, TCIRG1, LONP1, PMAIP1,
CCN1, COTL1, LITAF, ITPR3, NFKB1, TXNIP, CYBA, RHBDF2, PTPRC, SERPINH1, PPP1R15A, INPP5D, EGFR, STK10, FLI1, BCL6, FOSL1, ARL4C, SYK, ADCY7, TIMP2, COL4A1, CELSR1, CASP4, ANXA3,
VCAN, EPSTI1, NCF2, PLEK, RUNX3, HSPB1, ADAMTS1, ISG15, MVP, CYTH4, CCN2, UNC93B1, DDIT4, SMAD7, CTDSP2, LHFPL2, FYB1, UCP2, SP100, CD68, TNFRSF12A, MYO1F, PRSS23, MYD88, CSTB,
CSF1R, CSF1, TLR4, SLC7A5, GADD45A, SLC1A5, HCLS1, GLIPR2, COL4A2, TNS3, SIRPA, NFKBIZ, PLPPR3, STAT3, PLEC, LY6E, SRGN, PLK2, GDF15, ZYX, PRKCD, IFIH1, IFITM2, CLIC1, IER5,
PTP4A3, PIK3CD, NEDD9, IGFBP3, COL1A2, PRDM1, DAB2, SPI1, CCND2, ZFP36L1, EPAS1, PDLIM1, PRKCSH, CAPN2, ARID5B, IFI30, UBE2L6, HOOK1, CD9, CHST15, MMP14, VEGFA, MKI67, CAV2, KLF2,
SDC1, TENT5A, DRAM1, SLFN5, PTGS2, CYBB, FHL2, LASP1, ATP2B4, SH3KBP1, EFHD2, FSCN1, ISG20, DNPEP, BTG1, STAT6, IL7R, COL3A1, CSRP1, TPM1, CEBPA, ADAM19, EHD2, IQGAP1, BST2,
IL10RA, FNDC3B, IKZF1, OSMR, ALOX5AP, TPM4, PLEKHO2, RHOB, IGFBP4, DOCK10, SAMD9L, MMP2, PTGER4, MAFF, NFKB2, FBN1, ETS2, LOXL2, CFLAR, ID3, CTSH, LCP2, ITPRIPL2, TYROBP

Transcription factor: ELF4 (E74 like ETS transcription factor 4)
